Organism: Homo sapiens
Source: Enrichr library Rare Diseases AutoRIF ARCHS4 Predictions
Set type: genes associated with a disease
Resource: https://amp.pharm.mssm.edu/geneshot/

Genes (200):
SCAF1, ANKRD52, RAD23B, NUCB1, PRPF8, U2AF2, PIP5K1A, MYO9B, SBNO2, STRN4, ERF, OGFR, SREBF2, RANGAP1, CAD, LARP1, ATXN7L3, GNB1, FLII, TRRAP, SRRM2, HTT, HNRNPUL1, LRP1, GTF3C1,
TRIM28, SCRIB, DHX37, PTBP1, LAMP1, HIRA, CHPF2, SEPTIN9, LLGL1, RP11-958N24.1, HCFC1, HDLBP, ABL1, PRRC2A, EIF4G1, LZTS2, VAV2, FUS, BTBD2, PLXNB2, FUBP3, BCAR1, AKT1, CLIP2, B4GALT5,
REXO1, ATN1, CLPTM1, SDF4, SPINDOC, PRR12, NACC1, HNRNPL, PLCG1, SHC1, SLC12A4, GALNT2, ATXN2L, KHSRP, NUMA1, CHD4, SEC61A1, CLIC4, SUPT6H, SELENON, POLR2A, TCF3, RAVER1, UBA1, SLC7A1,
NEURL4, CTNNA1, CTB-50L17.10, SYMPK, TTYH3, CNOT1, SART1, CHERP, SEC16A, ILF3, CMTR1, EEF2, SENP3, PFKFB3, INTS1, MOGS, TAOK2, PBX2, CARM1, MLEC, LASP1, PCNX3, SH3PXD2B, ACTN4, LMNB2,
SBF1, LRRC59, UPF1, RPTOR, DOT1L, MINK1, SZRD1, GANAB, DNM2, SMPD4, BAG6, ANAPC2, LAMC1, RCC2, PTPN23, MTA1, TFE3, RAB35, WDR1, POM121, CPSF7, SRCAP, NECTIN2, SMARCD1, FAM168B,
DCAF15, FLNA, MAPKAPK2, PLEKHM2, GPR107, MPRIP, ACIN1, ARHGEF2, GRAMD1A, XAB2, INCENP, CNOT3, ISY1-RAB43, UBR4, INF2, CCAR2, DVL3, GATAD2A, NELFB, CENPB, DLST, ARHGAP35, CDC42BPB, SLC39A7, SERPINH1,
GCN1, PRKCSH, NDST1, PLCB3, RBM15B, ZDHHC5, NCOR2, EIF3B, GNA12, PRRC2B, MYH9, RRBP1, FBXL19, TRAF7, SMG5, NOP9, SNRNP70, COL18A1, ZBTB12, TMEM63B, TAF15, DENND5A, SLC4A2, KIRREL1, FKBP10,
LMNB1, NFE2L1, AKT1S1, APH1A, INPPL1, SF1, KDM5C, TPM4, PHRF1, ZC3H7B, PTK7, CNOT12, ABCC1, FSCN1, ARHGEF11, DAG1, BLTP2, MEGF8, CIC, AP3D1, TMEM259, HUWE1, TRIO, UBTF, SKI

Gene set: Brain stem cancer
